hsa-miR-221-3p (part 3 of 3)
Homo sapiens, DIANA-TarBase v9

Targets supported by HITS-CLIP, continued:
MAPKAP1, B3GALNT1, PCED1A, SPG11, USP19, PLXNA2, NUAK1, PCDHGB2, PPIP5K1, IPO5, KCNS2, BORCS8-MEF2B, SEC14L2, ZNF585B, GLIPR1, PCDHA11, PRKAA1, DDX42, RASSF5, TMIGD2, GPT2, GNPAT, COL12A1, QRICH1, EPC2,
SFT2D3, SUPT20H, HJURP, PKN2, BIN1, CLPB, ZNF708, NUDT19, PARP4, CDH11, MVB12B, A4GALT, DNAJC27, NDP, ZMYND8, RBCK1, ZCCHC24, NAPG, IFT70A, MYO10, ZCCHC3, SVIL, NEO1, GABRG2, TRMT1L,
KSR2, RAPGEF2, UBP1, CDK8, TRAPPC8, PCDH8, ENSG00000266302, HNRNPUL1, MAFB, SNX24, DCAF6, SACK1A, CDK5RAP1, SLC16A13, SLC25A28, PTP4A2, TST, REEP5, AMFR, TSLIG2, DAAM1, LCAT, ANXA11, COQ10B, GAB1,
CDC42SE2, ERN1, POLR3B, FLT1, NME7, PLEKHA5, PDE1A, JDP2, CA2, KCNK10, PDCD6IP, PGBD1, HSD17B10, CCSAP

Targets supported by HITS-CLIP, Immunofluorescence, Luciferase Reporter Assay, Western Blot (1):
- GJA1 (gap junction protein alpha 1)

Targets supported by HITS-CLIP, Luciferase Reporter Assay, Microarrays (3):
- CDKN1C (cyclin dependent kinase inhibitor 1C)
- KIT (KIT proto-oncogene, receptor tyrosine kinase)
- MYBL1 (MYB proto-oncogene like 1)

Targets supported by HITS-CLIP, Luciferase Reporter Assay, Microarrays, Western Blot (1):
- TBK1 (TANK binding kinase 1)

Targets supported by HITS-CLIP, Luciferase Reporter Assay, PAR-CLIP (6):
ANXA1, APAF1, CTCF, FOS, MET, WEE1

Targets supported by HITS-CLIP, Luciferase Reporter Assay, PAR-CLIP, Western Blot (1):
- DICER1 (dicer 1, ribonuclease III)

Targets supported by HITS-CLIP, Luciferase Reporter Assay, PAR-CLIP, qCLASH (1):
ADAM17

Targets supported by HITS-CLIP, Luciferase Reporter Assay, PAR-CLIP, qPCR (1):
- FMR1 (fragile X messenger ribonucleoprotein 1)

Targets supported by HITS-CLIP, Luciferase Reporter Assay, Western Blot (1):
- ESR1 (estrogen receptor 1)

Targets supported by HITS-CLIP, Microarrays (2):
- HINT3 (histidine triad nucleotide binding protein 3)
- SNAI2 (snail family transcriptional repressor 2)

Targets supported by HITS-CLIP, PAR-CLIP (1035):
GPN2, MAP4, ZSWIM4, KMT2A, VKORC1L1, LRRC58, ARNT, ARID4B, EPCAM, CLK1, NISCH, TXNDC11, ZNF510, PDIA6, LRATD2, EIF4G2, IRF2BP1, USP6NL, SOCS3, ARHGAP5, MED13L, PSMB4, RGP1, MRPL42, SLC16A6,
TCF25, IRF2BPL, PLCG1, MACF1, STRN, NCOA3, HECTD2, USP1, MTOR, ELF1, LCOR, HNRNPR, XPO1, LRSAM1, CEP57, KAT14, RAB3A, ITGB8, SIPA1L1, QSER1, TAGLN2, NR3C1, CEP55, ZFYVE16, GPATCH8,
FNDC3A, RMDN1, USP32, SF1, RACK1, LCP1, SLC4A2, CCDC71L, TRAF7, MTF1, WFS1, CCT3, SRGN, MAT2B, EPAS1, RAC1, APP, WASF2, NRAS, RNF44, GOLPH3L, INPP4B, NOAZFP, RNF19A, SFXN1,
ZNF398, MAGI2, RHOB, MED1, LPGAT1, ZSCAN31, CIAPIN1, SH3BGRL3, HK2, ASF1A, MBD2, ZNF24, FBXO28, TMBIM1, RAN, SLC25A39, FASTKD5, MAPK8, EIF2AK1, GNG12, SLC29A1, ULK2, RNF130, CYLD, PATL1,
CCDC126, CLDND1, ZNF335, HNRNPUL2, DDX21, EP400, DVL3, BTBD9, TPX2, QKI, MAP3K10, CPT2, ABL1, HEG1, GPATCH2, TTL, PDCD10, FBL, ARL5A, BCL7A, PAIP2, ENDOD1, KDSR, ARID1A, JOSD1,
CHD8, YWHAZ, PIK3R1, USP48, RECK, ZNF197, SECISBP2L, DHX33, ZNF638, ATE1, CPT1A, BPTF, HES4, NUP98, SMG5, CTSB, TTC39C, ZBTB39, DLG3, DIDO1, FKBP4, SLC26A2, MSL1, DBN1, PTPA,
ANP32B, FSCN1, SETD2, KIF1B, EML4, SETD5, DYRK1A, ASXL2, MED20, ZNF567, BZW1, ARHGAP12, LGALSL, SCRN1, SRSF11, DCP2, IARS1, HNRNPD, C18orf32, CHD7, ESCO1, LPCAT1, FOXC1, ZNF275, MAGED1,
LANCL1, CREB1, CORO1C, DLG5, PITPNA, HUWE1, TMOD2, RBM27, NOC2L, NSMF, MED13, GCN1, ZNF260, USP22, RAB22A, CBX4, SOAT1, SF3B3, UBA1, CDV3, EAF1, KDM5B, PKP1, RREB1, SGMS1,
TADA2B, EXO1, GRHPR, MCL1, CDK1, DSP, SCARB2, ZMAT2, CAD, PRPF8, CSDE1, ACTN1, VPS13D, RSRC2, SCD5, ZDHHC20, IFIT2, ZKSCAN1, AARS1, UBE2W, LTBP3, PNRC2, HMGXB3, PURB, ANKRD10,
NUMB, VARS1, SNX4, ACVR2B, USP14, CCNY, TRIM2, LRRC1, ATP2B4, NCOR1, SF3B6, XBP1, NSD2, SDCBP, CD59, FBXO38, SEC23B, ZFP91, CCT6A, CYB561, PPP3CA, PPP1R11, CCT5, ADIPOR1, PTDSS1,
XRN1, ARHGAP32, TRAM1, TGFBR1, PALS1, SRSF8, FAM217B, CRCP, SRCAP, TALDO1, NFRKB, CHD9, FBXO11, SYBU, PDE7B, NEURL1B, TBL1XR1, ZNF507, ZNF254, FUT8, PSMD3, SPATS2, SP2, TTLL12, ARPC5,
IRS1, SHC1, MIER1, SPAG1, CEP170B, TSPAN13, RBBP7, PDIK1L, TNFRSF21, TLE3, VMP1, UTP25, MAP2K4, ADAM22, ACVR1B, GSR, URB1, NUTF2, RBM12, TMEM248, ZBTB40, CAND1, SEC24B, TMED5, FBXL19,
GABBR1, USP5, CEP95, TRPS1, PARPBP, TMEM267, LNX2, DDX56, OGDH, TTC3, GRB2, TOPBP1, CENPF, RPE, HK1, BABAM2, ARF1, TET2, CS, CHMP2B, TBPL1, HDLBP, KANSL1L, SREK1, SP4,
ANKLE2, PABPC3, NLGN2, SMAD5, GTF2A2, LPP, ATXN1L, NCBP3, KLF3, SERF2, GTPBP10, TRA2A, LRRC49, WARS1, SELENOW, GPI, HOOK3, NHSL3, DNAJB9, FKBP1A, UBE2O, CACHD1, PGRMC1, CITED2, ZNF207,
RXRA, ZNF670, ARHGAP35, DCAF7, ERC1, RBAK, SMYD4, GANAB, KIAA0232, MTDH, NET1, INO80D, TMOD3, GLS, VAMP7, DENND1A, SOD1, HIPK1, TMED7, AKAP13, PELI1, CASK, FAT1, HELZ2, CPSF1,
OTUD3, ZDHHC9, ZCCHC14, ESYT1, ARHGAP29, PRRC2A, CCDC50, TCF7L2, ZNF655, ASAH1, ZC3H12C, ZNF256, DGKD, DDX1, SEPTIN2, NCK2, RPL23A, PAK2, APEX1, PIKFYVE, UBE2D1, ATXN1, VASH1, POLR3E, PON2,
CACNB2, WDTC1, SPSB3, MBD6, AGAP1, SKP1, DLD, EED, MMS22L, ARPC1A, BAG6, RBFOX2, WDR26, TFB2M, CIC, TNRC6C, SLC20A2, SIAH1, UBN2, TNPO2, ZNF462, ATN1, MYOF, GDI1, MYADM,
HDAC1, USP34, YARS1, TEAD1, RTL10, SCOC, SRSF3, ATG13, TMEM115, VCP, HADHA, PTPN14, CALU, CCAR2, KMT2B, ERCC3, MEF2D, FCHO2, CHP1, RAB11FIP1, HIP1, SLC12A6, FCHSD2, PRKDC, AHNAK2,
PRKAR1A, FASTKD4, SPRED2, KLHL42, SLC38A1, AHDC1, PDZD8, ZNF142, FLNC, KHNYN, PRUNE1, MEA1, AEN, TPM3, RTN4RL2, SLC27A4, NUF2, SDC4, SINHCAF, PLEKHA3, CENPL, AP2B1, TANC2, SLC6A9, KIF18B,
ICE1, NAMPT, FUBP3, NOTCH2, PDE8A, ANKRD12, ATP6V0E1, WDR76, DAB2IP, PPP2R5D, KBTBD4, USP31, KITLG, DLGAP1, PPP4R3A, ZC3H15, PGAM1, CCNT1, ASH1L, ONECUT2, CSNK1G1, GPRC5A, B3GALNT2, DPYSL2, HSDL1,
PCBP1, PPARGC1B, ASAP1, FBXO9, ZNF609, EIF1AD, MDC1, SERINC3, KARS1, SPINT1, TGOLN2, GPR63, RIF1, PBRM1, RPUSD2, LTBR, MYH10, TBC1D24, SDHB, TSPAN14, NAA60, GRB10, E2F3, AKAP8, SHCBP1,
SRSF1, SLK, SHOC2, CMTR1, CTTN, SACK1B, IER5, DHX15, HSPH1, DMXL2, ZNF592, TTPAL, CPSF6, HECTD4, SMC1A, TRRAP, ARL1, GPR161, SLAIN2, DAG1, PLCD3, ATP6AP1, WAC, PPP2R2A, SYNE2,
PLOD2, ANAPC7, BMP2K, TACSTD2, BAHD1, CCNT2, RBM28, ADAM9, FAM234A, NDUFC2, TCP1, PLAAT3, ZNF486, FOXM1, ZNF664, PKM, SETDB1, CTBS, AMOT, ADNP2, DYNC1I2, GATAD2B, FAM222B, PCDH7, UBE2J1,
SLC35A4, ZBTB34, COX5B, ZNF547, ATF4, RAD23B, LFNG, RIC1, CRTC3, KMT5B, RIMS3, SPOCK2, HSPA4, NUDT12, PPP2R1A, VPS54, DUSP22, G2E3, CCNB1, TMED10, CDK5R1, FCGBP, MYSM1, MRPS35, TAPT1,
TOR1AIP2, PRKAB1, FRS2, MAP1A, FNIP2, C5orf24, GOLGA1, ARFGEF3, MRTFA, FGF2, CCDC88A, HSP90AA1, LYSMD1, GNAI2, SMARCA4, PINK1, PPP4R1, CBX5, MTMR3, SOCS7, CD4, PIEZO1, FRYL, PI4KA, COX7C,
DYNC1LI2, KAT6B, PROSER1, LRFN4, SQSTM1, PRRC2C, POLR3A, TATDN2, CPEB4, SND1, EGR1, ERI3, USPL1, TARDBP, APLP2, CHMP4B, ABHD2, SUPT16H, JPT2, ZBTB20, IMPA1, WDR75, SLF1, ZNF385A, PCNX3,
DDX23, PRKAG1, CALM1, HAPSTR1, LIMA1, YY1, IRAK1, SLC39A6, ARF3, RAD21, MRPS16, PAFAH1B1, ATG9A, ATP2A2, BRWD1, PPIB, SLC25A44, MAPRE2, RMND5A, ATP13A2, EFNA3, ETV5, KRR1, ATOSA, NFYB,
ZNF146, YTHDF3, SOWAHC, BCL9L, MTHFD2, BCL6, SEC62, SLC35F6, PPP6C, CSTF1, DOCK5, MAP3K4, NACC2, MTPN, PNISR, STK24, GON4L, OXSR1, ADAR, LARP1, DNAJC3, ECH1, NFE2L2, ZBTB5, ABHD3,
CBX6, NUP62, DDOST, CLTC, SIRT1, TMCO1, C2CD2L, PFAS, REV1, RAF1, KANSL1, DR1, ANKFY1, TPT1, RGS2, RALGAPB, SPTY2D1, TP53INP1, TRIM37, PWWP2A, SRP9, GMFB, TFAP2A, RBM26, ILF2,
AP1G1, RNMT, ATL3, MAML1, VASP, SPRY4, MYO5A, FNDC3B, DDX6, CHTF8, LHFPL2, BTNL9, CNOT1, FOXJ3, MPDU1, NCOA6, TSPYL2, FAM168B, CNBP, LAP3, SSBP3, DYNC1H1, TIAM2, PLEKHA2, ZNF121,
TCF12, FAABTP, ZNHIT1, TOPORS, PREPL, VTI1B, AFF4, IGFBP4, SLC3A2, TAOK1, USP46, TMEM59, EIF3G, BRCA1, PAFAH1B2, IQGAP1, UBTF, UHMK1, SLC39A11, CNPPD1, SMARCD1, FBXO7, CHD2, MICAL3, LMO4,
IRF2BP2, RRM2B, CHD4, CANX, PHGDH, YAF2, TMEM259, DDX39B, KLHL20, AKIRIN1, TMCC1, NSD1, MUC5B, STRAP, FLNB, ZNF211, RO60, BLTP1, KLHL9, CUL5, AKTIP, CTDSPL2, CKAP5, AGPAT1, PCM1,
GPR180, RETREG2, MTR, CTNNA1, FXR2, IP6K1, WRN, TLNRD1, CDK19, SMPD4, TXLNG, EXTL3, SUGT1, WWTR1, ARHGAP18, DNTTIP1, AMMECR1L, ATXN7L3, COPS2, PRDM1, POGZ, BTBD7, CAMTA1, AIP, THRA,
RGMB, DCUN1D1, TSPAN17, MDH1, DDX5, TSKU, PLSCR4, HMGB3, RUNDC1, PUM2, KPNA6, ADNP, SF3B1, RNF144A, RAB7A, ARF4, MLLT10, GOT2, SLC7A6, BMI1, MYB, LUZP2, NHLRC2, KRAS, RC3H2,
SH3BP4, DCAF12, KDM2A, NBEAL2, MARK1, TNKS2, POLE3, DNHD1, PLIN3, NUP205, BRD10, DIP2C, STK38L, STYX, CEMIP2, PMP22, ZNF431, RUBCN, NARS1, BSN, RB1CC1, ERBB3, TOR1AIP1, IQCJ-SCHIP1, RNF40,
STK35, YWHAB, SLC6A8, PXN, TFG, DDX24, H2AZ2, CLIP1, USP10, PIP4P1, FOXN2, MAGI1, USF2, CREBRF, PUM1, PRRG4, ADCY1, CHD1, ELOVL6, SIRAL1, AP1S1, PANK3, PABPN1, MBNL1, SEMA6D,
ERCC4, PLXNB2, SLFN5, RPN1, BNIP2, BLTP3A, ZC3H13, CDC25A, OXR1, SLC46A1, IBTK, TM2D3, RDH11, SARNP, KIAA0513, PEBP1, LYN, RNF168, MSH6, SLC7A1, YEATS2, CCND3, MBTPS1, NUP160, DOCK1,
TRAM2, PCDHA9, CELF1, DERL1, ELF4, FDFT1, PRCP, PRPF6, LATS1, AP1S2, HNRNPK, OSTM1, NQO1, PTPRJ, BCAR1, DNMT1, PLSCR1, SNRNP200, UBE4A, NCOA7, NFIC, GALNT3, MAML2, CSTF2T, NUMBL,
UBE2R2, SNU13, KCNQ2, ASPH, LRP1, CCN2, DHX40, ARHGEF6, SLC25A1, ZBED6, KBTBD6, COASY, ZC3H7B, ZNF460, PDE4A, MAPK6, ACTB, DZIP3, ZNF770, KPNA1, ITPKC, TLK1, E2F4, C19orf12, PHF14,
SLC24A2, CLSTN1, TRIM71, MYH9, TIMM50, MLEC, PRPF38B, SMG1, IRS2, F2RL1, NR2C2, COG5, UNKL, TRIM32, DCP1A, HMBOX1, HNRNPH2, PAPSS2, EIF3A, PRPF39, IGSF3, DAGLA, PTPRF, XPO6, CBL,
DHCR24, FURIN, CNNM3, BLMH, PYCR1, DDB1, TJP1, NF1, LDLRAP1, KDM1A, PRDM2, NUCB1, RFX5, GTF2E1, RAB11FIP2, DVL1, IGF1R, SCAMP4, EIF1, TERF2, CSNK1E, SACK1D, NFATC3, ZNF483, PTPRK,
PPIL4, TULP4, TSPAN3, CERS2, PHF13, ATP2C1, DGKH, AIFM2, IPO8, MAPK1

Targets supported by HITS-CLIP, PAR-CLIP, Western Blot (1):
- ETS1 (ETS proto-oncogene 1, transcription factor)

Targets supported by HITS-CLIP, PAR-CLIP, qCLASH (175):
ACTR2 AFDN AGO2 AGPS AGRN AKAP12 AMOTL2 AP5B1 ARFGEF2 ARHGEF12 ARID2 ATP5F1B BAG3 BBC3 BIRC6 BRD1 BRWD3 CALR CAPRIN1 CARM1 CCND1 CD164 CDC20 CDK6 CDR2L
CHERP CHSY1 COPA CREBL2 CRKL DCBLD2 DDX3Y DENND5B DHTKD1 DSC2 DSG2 DST DYNLL2 ECPAS EEIG1 EGFR EIF2S3 EIF4G1 EIF5A2 EP300 EPRS1 EREG ERP44 EZR FBN2
FERMT2 FLNA FLOT2 FOSL2 FTL GAPDH GARS1 GLG1 GNAI3 GOLGA2 GPATCH2L GPR107 GTF2A1 GTF3C4 GUF1 H1-0 H4C3 HECTD1 HIPK2 HIVEP1 HSPA8 ICAM1 IGF2BP2 IPO7 IPO9
IREB2 ITPR3 KAT6A KDM3B KIF5B KMT2C KMT2D KRT80 LMBR1 LOC128125822 MARS1 MASTL MAT2A MDM2 MIA3 MIER3 MKI67 MPZL1 MSI2 MT-ND5 MYLIP NAA15 NDFIP1 NFAT5 NKTR
NOLC1 NUFIP2 NUP153 NUP43 NUP88 OBI1 OXA1L PABPC1 PAXIP1 PDGFA PEX13 PHLDA1 PIK3C3 PKN1 PLEC PLK2 PNN POU2F1 PPFIA1 PPM1G PPP1CC PPP1R15B PPP1R8 PPP2CA PPRC1
PRPS1 PTBP3 PTEN RNF213 RPL37 RPL5 SCD SDC1 SDC2 SEH1L SETX SF3B2 SIK2 SIK3 SLC25A3 SLC25A37 SLC7A5 SMARCA5 SON SP1 STARD9 SUCLG1 TMEM127 TMEM245 TNRC18
TONSL TOP1 TPR UBQLN1 UBR4 UBR5 VAPB VEZF1 WDR6 WNK1 WWC1 XPO4 YME1L1 YOD1 YWHAG ZBTB37 ZFAND3 ZFP36 ZFP36L2 ZFR ZNF12 ZNF367 ZNF74 ZNF778 ZYX

Targets supported by HITS-CLIP, qCLASH (205):
ABHD10, ACAT2, ACOX1, ADGRA3, AGFG1, ANKHD1, AP1M1, APEH, ARHGAP23, ARHGAP42, ARRDC4, ATM, AXL, BLTP2, BOD1L1, BORCS5, BTF3, CASC3, CCNB2, CCNF, CD46, CDK13, COA7, COQ9, CPEB2,
CREB3, CREBBP, CRTAP, DAP, DCTN2, DEK, DHX29, DHX8, DNM2, DOCK10, DOCK11, DOCK4, DPY19L4, DYNLT1, DYRK2, EDC4, EFNB2, EIF4EBP2, ELL2, EMSY, ENSG00000258864, EPC1, ESRP1, ETF1, EXOC6B,
EXPH5, FAM120A, FASN, FBXO3, FRAS1, FRMD4A, FUBP1, FUS, GABARAPL1, GAN, GNA13, GOLIM4, GOLT1B, GOSR1, GPX1, GSPT1, GXYLT1, H1-10, HAT1, HELQ, HIF1A, HNRNPA1, HNRNPA3, HS2ST1, HSP90B1,
HSPA9, HSPE1-MOB4, HTT, INTS7, ITGB5, JUN, KAT5, KDM6A, KIAA1549, KLF10, LAMC2, LMLN, LRBA, LRCH2, LYPLA1, MAN2A1, MAP2K1, MAP2K6, MATCAP2, MEGF9, MT-CO1, MT-CO3, MT-CYB, MT-ND1, MYO1E,
NAPB, NCBP1, NDFIP2, NDUFA10, NDUFB10, NFIX, NHS, NOL4L, NPHP3-ACAD11, NR1D2, NSUN5, NUDT21, OBSL1, PAPOLA, PCNT, PCNX1, PGM1, PHC3, PIP4K2A, PODXL, POLR1B, PPIF, PPIL1, PPP4R3B, PRICKLE3,
PRKACB, PSAP, PTAR1, PTPN12, RAB10, RAB8B, RALGAPA1, RANBP2, RARS1, RASAL2, RBBP4, RBM33, RBM39, RBMS1, REV3L, RIT1, ROCK2, RPLP0, RPRD2, RPS17, RRP8, SALL2, SCARF2, SDAD1, SENP3-EIF4A1,
SEPTIN11, SET, SLC20A1, SLC25A13, SLC35E1, SLC35F5, SLC38A2, SLC4A7, SLC67A2, SMARCC1, SMC3, SMS, SMU1, SMURF1, SNTB2, SNX18, SORT1, SPCS3, SPEN, SPRING1, SRP68, SSR3, ST13, STAM, STK39,
STXBP5, TAF3, TBCD, TCEA1, TCOF1, TFCP2, TIPRL, TLE1, TMEM131, TMEM165, TOLLIP, TOMM70, TPBG, TPI1, TRIM24, TRIO, TUBA1B, U2SURP, UTP20, UVRAG, VAMP3, VAV3, VPS41, WDR73, ZGPAT,
ZNF181, ZNF264, ZNF430, ZNF791, ZNRF3

Targets supported by Luciferase Reporter Assay (3):
- RB1 (RB transcriptional corepressor 1)
- STAT5A (signal transducer and activator of transcription 5A)
- ITGB4 (integrin subunit beta 4)

Targets supported by Luciferase Reporter Assay, Microarrays (2):
DKK2 CREBZF

Targets supported by Luciferase Reporter Assay, Microarrays, PAR-CLIP, Western Blot, qPCR (1):
- BNIP3L (BCL2 interacting protein 3 like)

Targets supported by Luciferase Reporter Assay, qCLASH (1):
FOXO3

Targets supported by Luciferase Reporter Assay, qPCR (1):
ETS2

Targets supported by PAR-CLIP (541):
ABHD12, ACTG1, ADAM11, ADAM15, ADAM8, ADAMTS2, ADAMTSL1, ADGRB2, ADGRL1, ADRM1, AGO1, AHCY, AHNAK, AL590132.1, ALKBH5, ANKEF1, ANKRD33B, ANP32A, AP1B1, APH1A, APOLTP, ARCN1, AREL1, ARHGAP19, ARHGEF10,
ARL3, ARRB2, ASNSD1, ASRGL1, ATAD3A, ATF5, ATF6, ATG10, ATG2A, ATG9B, ATP13A3, ATP6V0C, ATP6V1E1, AZIN1, B3GNT5, B4GALT1, B4GALT5, BACE1, BAIAP2, BCAM, BCAR3, BCL2L1, BLM, BLOC1S2, BMP7,
BMPR1A, BORCS6, BRD3, BRI3BP, BRPF3, BSG, BTN2A1, BUB1B, C10orf88, C18orf54, C19orf47, C1GALT1, C1orf174, C1orf52, C1orf87, C1QBP, C2CD3, C6orf89, CALHM2, CAMSAP1, CANT1, CARHSP1, CAST, CAV2, CBFB,
CCDC169, CCDC51, CCDC86, CCN1, CD274, CD34, CD44, CD83, CDC42EP4, CDK12, CDKN2D, CDR2, CENPU, CEP63, CERS6, CHAMP1, CHRM2, CIB1, CLASRP, CLDN4, CLUH, CNKSR3, CNOT7, CNTROB, COG3,
COLGALT1, COPG1, COPZ1, COQ8B, CORO1B, CRABP2, CREB5, CRTC2, CRYBG1, CUX1, CXADR, CYP1B1, CYP24A1, CYP51A1, CYREN, DAB2, DBNDD1, DBT, DCAF5, DCPS, DDB2, DDIAS, DENND11, DENND4B, DENND5A,
DFFA, DIAPH2, DLGAP4, DOT1L, DPH6, DPYSL4, DRC4, DUS1L, DUSP4, EBP, ECE1, EEF1A1, EHBP1L1, EIF2AK2, EIF2D, EIF3E, EIF3I, EIF4H, ELOF1, ELP6, EMG1, ENSG00000204422, EOGT, ERFE, ERRFI1,
ESRP2, ETNK2, ETV1, ETV3, EXOSC9, FADS1, FADS2, FAM117A, FAM171A1, FAM193B, FAM53C, FANCG, FAS, FBRSL1, FBXL3, FGR, FHIP1B, FICD, FIGN, FITM2, FKBP9, FLAD1, FMNL1, FOXA1, FPGT,
FRK, FRMPD2, FTO, GAA, GAK, GALNT2, GAS6, GCLC, GDI2, GFUS, GGA2, GINS4, GIPC1, GIT2, GLMP, GLRX5, GLTP, GNAI1, GOLGB1, GORASP1, GPN3, GPR27, GRAMD1A, GRPEL2, GSE1,
GTPBP1, GTPBP3, H2BC26, H3-3B, H3C10, H4C8, HCFC1, HDAC2, HDAC5, HGS, HIC2, HIST1H3B, HLCS, HMG20A, HNF4G, HNRNPH1, HNRNPU, HOXB13, HOXB9, HOXC9, HPRT1, HS3ST1, HSP90AB1, HSPG2, HUNK,
HYCC1, IAH1, IER3IP1, IFNGR1, IFNGR2, IFNLR1, IFT20, IL21R, IL6R, INF2, INKA2, INPP5K, IPO4, IRF1, IRF3, IRGQ, IRS4, IST1, ITGA3, ITGB1, JAK3, JARID2, JMJD1C, JUP, KCTD9,
KDELR2, KDM2B, KIF1C, KIF26A, KIF2C, KIFBP, KIFC3, KLF2, KLHL8, KMT2E, KMT5A, KRABD2, KRCC1, KRT81, LAMB3, LAMTOR2, LARP1B, LASP1, LMNA, LMNB2, LOC112694756, LRRC59, LSM3, LSM6, LSM8,
LSR, LY6E, LYSMD2, MAF1, MAP7D1, MAPK1IP1L, MARK2, MARVELD1, MAX, MAZ, MBP, MCM3, MED26, MEPCE, METTL21A, METTL2A, MFAP3, MFSD12, MGST1, MICALL1, MISP, MKNK2, MLLT1, MLX, MMP14,
MPP7, MRPL27, MRPL41, MRPS18B, MSH2, MSN, MTA2, MTFR1L, MTRR, MXD1, MYO9B, MYORG, NBPF3, NBR1, NCOA2, NCSTN, NDRG1, NDST1, NDUFA11, NDUFAF6, NDUFB9, NEBL, NECTIN1, NEU3, NF2,
NFKBIA, NHSL1, NRDC, NUMA1, ORMDL3, OSBP, OTUB2, PAQR3, PARP1, PARVB, PCGF2, PDCD5, PDCD7, PDHA1, PDP1, PER1, PEX14, PGPEP1, PHC1, PIGA, PIGH, PIK3CD, PLD2, PLPP3, POGLUT2,
POLE, PPIA, PPP1R14C, PPP1R37, PPP3R1, PRICKLE1, PRIM1, PRKCSH, PRMT5, PRR12, PRRT3, PRXL2C, PSIP1, PSMA3, PSME2, PTGES3L-AARSD1, PTK7, R3HDM2, R3HDM4, RAB11A, RAB13, RAB14, RAB18, RAB35, RANBP3,
RAP1GAP2, RAPH1, RBL2, RBM23, RBM4, RBM4B, RBM7, RBMS2, RBPJ, RECQL4, RECQL5, REPIN1, RFTN1, RIMOC1, RIPOR1, RNF41, RPL28, RPL3, RPL7A, RPLP1, RPLP2, RPS20, RTN4, SAMTOR, SATB2,
SBNO2, SCAF1, SCAF8, SCAP, SCMH1, SCRIB, SDF4, SDHC, SELENOH, SELENOI, SEMA3A, SEMA4B, SENP7, SEPTIN7, SEPTIN9, SERPINB5, SERTAD2, SERTAD4, SETD1B, SGPL1, SGSM2, SH2D4A, SH3KBP1, SH3RF2, SHTN1,
SIGIRR, SIPA1L3, SLAMF1, SLAMF6, SLC10A7, SLC1A1, SLC1A5, SLC25A16, SLC25A23, SLC35D1, SLC35E2B, SLC38A7, SLC39A9, SNRNP40, SNRNP70, SNRPD3, SNX29, SPIN3, SSR1, STAG2, STAT6, STK11IP, STK40, STMN1, STRN4,
STUM, STXBP4, SUSD6, SYF2, SYT17, TAF5L, TAOK2, TBC1D22A, TBC1D2B, TCAF2, TCEA2, TCF20, TCIRG1, TEDC1, TEP1, TERF2IP, TEX264, TFE3, THG1L, THOC6, TICRR, TJAP1, TMBIM6, TMC5, TMEM25,
TMEM39B, TMEM41A, TNFRSF12A, TNFSF12-TNFSF13, TNIP1, TNRC6A, TNS2, TNXB, TOB2, TOE1, TOMM7, TRAP1, TRIM4, TRIM59, TRMT10A, TSN, TTC33, TUBA1C, TUBB, TUBB2A, TXLNA, TXNL1, TYMS, UBAP2, UBE2C,
UBE2D3, UBE4B, UFL1, UPK1A, UQCR10, UQCRC2, URB2, URGCP, USB1, UST, UTP4, VAMP2, VARS2, VGLL4, VMA12, VPS4A, VSTM2L, VTN, WDR33, XYLT1, ZBTB38, ZBTB8A, ZC3H10, ZFP30, ZFPM1,
ZFTRAF1, ZNF28, ZNF3, ZNF37A, ZNF395, ZNF397, ZNF469, ZNF530, ZNF543, ZNF618, ZNF706, ZNF714, ZNF764, ZNF765, ZNF91, ZNFX1

Targets supported by PAR-CLIP, qCLASH (17):
- KIRREL1 (kirre like nephrin family adhesion molecule 1)
- CLPTM1 (CLPTM1 regulator of GABA type A receptor forward trafficking)
- DDX41 (DEAD-box helicase 41)
- SFSWAP (splicing factor SWAP)
- KIF13B (kinesin family member 13B)
- RBM15 (RNA binding motif protein 15)
- IGF2BP3 (insulin like growth factor 2 mRNA binding protein 3)
- BMF (Bcl2 modifying factor)
- PPIL2 (peptidylprolyl isomerase like 2)
- BCAP29 (B cell receptor associated protein 29)
- EIF6 (eukaryotic translation initiation factor 6)
- SELENON (selenoprotein N)
- SRP72 (signal recognition particle 72)
- SSH1 (slingshot protein phosphatase 1)
- WDR1 (WD repeat domain 1)
- XRCC1 (X-ray repair cross complementing 1)
- FDXACB1 (ferredoxin-fold anticodon binding domain containing 1)

Targets supported by qCLASH (158):
ABCA13, AC132217.2, ADGRE5, AJUBA, ALG3, ANKLE1, ATAD5, ATP5F1E, ATP5MC3, BEND7, BICC1, BTG1, CABLES2, CBLL2, CCT4, CES2, CHCHD10, CHCHD2, CKS1B, COG2, COIL, COL18A1, COMMD4, COPS3, COX10,
CSNK1D, CTAGE8, CTC1, CXXC1, DCAF12L1, DDX10, DESI2, DUSP5, DUSP7, EFL1, EIF2S2, EIF4B, ELF3, ENSG00000198211, ERO1A, FADD, FARSB, FBXO45, FH, FMC1-LUC7L2, FOSL1, FUT1, FUT4, GCSH, GRHL2,
H3C3, HEBP1, HECTD3, HIC1, HNF1B, HNRNPA1L2, HOXA10-HOXA9, HSPBP1, IBA57, IFT172, IGFBP3, IGFN1, INTS10, INTS4, JMJD6, KHSRP, KIF20A, LRRK1, LSM4, MAN2C1, MAP10, MARK3, MB21D2, MCM5, MED12,
MED14, MEN1, METAP2, MGAT4B, MIF, MORC4, MRFAP1, MT-ATP6, MT-ATP8, MT-CO2, MT-ND2, MT-ND4, MT-ND4L, MTSS2, MXI1, MYC, MYDGF, MYL6, N4BP2L1, NACA2, NANOGNB, NDUFA5, NOM1, NPHP1, NRBF2,
NXF1, OAZ1, OR5AS1, PAN2, PAX8, PCBD1, PCDH1, PDSS1, PLEKHA7, PLP2, POLRMT, PPAT, PPP2R2B, PROSER3, PRPF4, PSMA5, PSRC1, PUM3, PXDC1, RANGRF, RAVER2, RBMS3, RBPMS, RPA1, RPS16,
RPS3A, SAPCD2, SEC61A1, SELENOS, SERINC2, SH3GL1, SHROOM4, SMAD3, SNX6, SOS1, SPAG5, SRP14, SS18, STX10, SURF1, SYNGR2, TAF15, TGM2, TOP2B, TRMT2A, TUBB4B, TUBG1, UBAC1, UBQLN4, ULK1,
UNC13D, WDR36, WDR62, XAB2, ZCCHC10, ZFP36L1, ZFYVE19, ZNF827
